# Abnormal Inner Hair Cell Stereociliary Bundle Morphology MP:0004532

Organism: Mus musculus
Source: Enrichr library MGI Mammalian Phenotype Level 4 2024
Set type: genes associated with a phenotype
Resource: http://www.informatics.jax.org/

Genes (24):
Rdx, Ptprq, Pcdh15, Myo15a, Klhl18, Clrn1, Pls1, Gpsm2, Espn, Adgrv1, Gfi1, Grxcr1, Wfs1, Cldn14, Cdh23, Myo7a, Tmprss3, Cib2, Myo6, Elmod3, Ripor2, Ush1c, Ush1g, Ildr1
